small vacuoles present in increased numbers during vegetative growth
Schizosaccharomyces pombe, PomBase single-locus phenotype annotations

A cell phenotype observed in the vegetative growth phase of the life cycle in which a cell contains more, but smaller, vacuoles than normal.

Identifier: FYPO:0000281
Synonyms: small vacuoles present in greater numbers during vegetative growth; vacuoles present in increased numbers, with decreased vacuole size, during vegetative growth
Parent terms: is a vacuoles present in increased numbers during vegetative growth; is a small vacuoles present in increased numbers

Genes whose perturbation gives this phenotype (22):
- hus5 (small ubiquitin-like modifier-conjugating enzyme Hus5): hus5delta (deletion, microscopy) PMID:21850271
- ric1 (Rab-specific(Ryh1/Ypt6) Ric1-Rgp1 guanyl-nucleotide exchange factor subunit Ric1/Sat4): ric1delta (deletion, microscopy) PMID:20623139
- bgs1 (primary septum and spore wall linear 1,3-beta-glucan synthase catalytic subunit Bgs1): cps1-191 (unknown, Not assayed or wild type, microscopy) PMID:39156640; bgs1+ (wild_type, Knockdown, microscopy) PMID:39156640
- sde2 (splicing regulator Sde2): sde2delta (deletion, microscopy) PMID:21850271
- sst2 (AMSH-like ubiquitin-specific protease): sst2delta (deletion, microscopy) PMID:21850271
- cdc42 (Rho family GTPase Cdc42): cdc42-L160S (amino_acid_mutation, Not assayed or wild type, microscopy) PMID:21899677
- apl4 (AP-1 complex subunit gamma): apl4delta (deletion, microscopy) PMID:21850271
- erp2 (COPII-coated vesicle-associated protein Erp2/3/4): erp2delta (deletion, microscopy) PMID:21850271
- end4 (clathrin adaptor End4): end4delta (deletion, microscopy) PMID:21850271
- sft2 (transport protein Sft2): sft2delta (deletion, microscopy) PMID:21850271
- lsg1 (Lsk1 complex gamma subunit lsg1): lsg1delta (deletion, microscopy) PMID:21850271
- ptc4 (mitochondrial serine/threonine protein phosphatase PP2C catalytic subunit Ptc4): ptc4delta (deletion, microscopy) PMID:10436019
- lam2 (guanyl-nucleotide exchange factor Lam2): lam2delta (deletion, microscopy) PMID:27227887
- mub1 (MYND-type zinc finger protein Mub1): mub1delta (deletion, microscopy) PMID:21850271
- ryh1 (Rab family GTPase Ryh1): ryh1delta (deletion, microscopy) PMID:20623139
- gyp1 (GTPase-activating protein Gyp1): gyp1delta (deletion, microscopy) PMID:21850271
- pep12 (SNARE Pep12): pep12delta (deletion, microscopy) PMID:21757403
- npr3 (Npr2/3 complex subunit Npr3): npr3delta (deletion, microscopy) PMID:27227887
- npr2 (Npr2/3 complex subunit Npr2): npr2delta (deletion, microscopy) PMID:27227887
- vps33 (tethering complex ATP-binding subunit VPS33): vps33delta (deletion, microscopy) PMID:21757403
- gga22 (adaptin): gga22delta (deletion, microscopy) PMID:21850271
- gos1 (SNARE protein Gos1): gos1delta (deletion, microscopy) PMID:21850271
